Organism: Homo sapiens
Source: Enrichr library Rare Diseases AutoRIF ARCHS4 Predictions
Set type: genes associated with a disease
Resource: https://amp.pharm.mssm.edu/geneshot/

Genes (200):
BCL9L, SLCO1B1, ACOT12, SDC1, ZDHHC5, C9, UGT1A3, UGT2B7, AGXT, AKR1C4, CGN, AOX1, NAT2, GPR107, ANGPTL3, CERS2, MYO5B, C1S, C4B, RRBP1, SLC22A1, AGXT2, MGAT4B, FLNB, PAX8,
CFHR3, APOA5, EIF4G1, NR1H4, KIAA1671, TJP3, NDST1, PLGLB2, B3GNT3, SEC16B, ADH1A, SLC2A2, FGB, CMTM4, EPB41L4B, ADH6, F11R, HPR, ASS1, CYP2A6, ST14, CTD-2182N23.1, RP5-966M1.6, CFHR5, PLCB3,
C3P1, PCK1, RAB25, EPS8L2, SNX33, SLC26A4, APOF, ANG, CFHR4, HGFAC, PAH, CFH, EPCAM, FOXE1, CYP2C8, GNA11, C8B, HAO1, FGL1, LSR, C6, CLDN4, CDC42BPB, NHSL3, KLF5,
PRSS8, PTPRF, BAIAP2L1, KNG1, C8A, ORM1, ARG1, UROC1, ESRP2, SORD, CYP8B1, GANAB, CLDN7, HYOU1, AFM, ADH4, HDLBP, F11, MTND4P20, DPYS, NFE2L1, CFHR2, ITIH4, CYP4F2, GNMT,
C4A, SLC26A7, TAT, UGT1A4, ARHGEF5, P4HB, SLC39A7, SEC61A1, F9, OTC, FTCD, LRP5, FAM120A, CFB, HNF4A, ORM2, PLG, MYH9, ENTPD5, HSD17B6, MBL2, CDC42BPG, PTPRK, EPHX1, MYO1D,
YAP1, CNOT12, MLEC, TM9SF3, SLC28A1, FGG, ACSM5, CYP2E1, MYO1B, ITPR3, SDC4, DAG1, IRF6, SERPINC1, ITIH1, UGT2B4, SLC39A14, CTNNA1, IYD, SLC25A47, ARHGEF16, PLXNB2, CYP2C18, MTARC2, MYO1C,
SACK1H, DSG2, HPD, POR, CYP2C9, C4BPA, ABCB11, RAD23B, ESRP1, SOWAHB, TJP2, HPX, ERBB3, NR1I2, GRHL2, INPP5J, CPB2, TPO, FGA, APCS, MYH14, COL9A3, HAO2, ALDH4A1, JUP,
PCDH1, CYP4A11, CLDN1, TDO2, ERGIC1, SAA4, ATP8B1, MAT1A, LAD1, SPINT1, RP4-608O15.3, AKT1, DSP, ARHGAP35, ABCG8, H6PD, SEC16A, ADH1C, SERINC2, TSHR, MYOF, GYS2, FCN2, ALB, ACTN4

Gene set: Distichiasis heart congenital anomalies
